Gene list: postsynaptic membrane
Species: Homo sapiens
Database: Harmonizome dataset COMPARTMENTS Text-mining Protein Localization Evidence Scores
Description: A specialized area of membrane facing the presynaptic membrane on the tip of the nerve ending and separated from it by a minute cleft (the synaptic cleft). Neurotransmitters across the synaptic cleft and transmit the signal to the postsynaptic membrane. (Gene Ontology, GO_0045211)
Set type: cellular component
Association: protein-cellular component associations from automated text-mining of biomedical literature
Measurement: association by text-mining

Genes (189):
RAPSN, MUSK, GPHN, ACHE, GRIA1, UTRN, CHRNE, DOK7, ARHGEF9, DMD, GRIN2B, CHRNA4, LRRC7, CLSTN1, CLSTN2, DAG1, RBM10, GABBR1, PSD, GRIN2A, GRM1, NRXN2, CLSTN3, CHRNA1, BCHE,
NRXN3, DLG1, NLGN1, NLGN2, GABBR2, NRXN1, GSG1L, GRIA4, COLQ, GRIA2, LRRTM4, MARCHF7, CHAT, GUK1, GLUD2, DLG3, SHANK3, CACNG1, LRP4, GLRA1, OPRM1, MGAM, CASK, CAMK2G, TARP,
CTNND2, SNTB1, CDH2, NCAM1, SHISA9, GABARAP, NKX6-2, CALM3, CALM2, CALM1, GLRB, DLG4, TAC1, CACNG2, HOMER1, OXT, GRM4, GRM5, TJP1, DLGAP1, CHRNB1, NPY, LGI1, GAD2, CNKSR2,
LRRTM2, TRAPPC4, BDNF, ANK1, GRIP1, GRIP2, CADM1, CHRND, DNM2, KCNA2, GLP2R, NAPEPLD, FAIM2, ADCYAP1, DNAJC7, MSTO1, GRM2, AKAP10, PPFIA3, SHANK1, SPTB, AGRN, GABRA1, SRRM2, PDE10A,
TAAR1, PPFIA1, LZTS1, GRIK2, CST1, NSG1, COMT, FYN, SHANK2, SRC, GPC4, ADAM23, PLPP6, SLC38A1, UBE4B, AP1M2, NBEA, TRH, KIRREL2, AP2M1, MCF2, DDO, TRHDE, KCNJ9, CDH7,
ADAM28, PICK1, SST, GRIK1, TRNAU1AP, ERBB4, CDH19, PLEK, TH, PDYN, EIF4G2, ERBB3, CDKL5, POMC, KCNC1, PVALB, LSAMP, NPS, CLCN3, GRIN3A, SKAP2, KCNC4, CDK5, FTL, MYO5A,
SYP, ADAM22, FTH1, RBM14, SYNE1, CHRM1, EPHA5, GJD2, CELSR3, DBH, KCNQ4, SNTB2, SHPK, GLTP, KCNA6, MTAP, KCNA1, CTNNA3, DLL1, EFNB3, ARVCF, SYN1, SLC32A1, CYTH2, BAG2,
PSPC1, YWHAG, PKP4, DTNB, TAP1, GRIA3, ADAM10, LPO, VEZF1, PLA2G1B, MAGI2, ANK3, DBN1, SDC2
